TLL1 (Homo sapiens): relations recorded in MSigDB transcription factor motif sets

TLL1 has its expression controlled by BACH1; ETS2; FOXA1; HIF1A; JUN; MAFG; MEF2A; MYC; NFE2; NFE2L1; NFE2L2; POU6F1; SPI1; STAT4; STAT6; VSX1; ZBTB18.